Organism: Homo sapiens
Source: DisGeNET, all sources
Class: Congenital Abnormality

Score 0.1 to 0.3 (14):
BBS1, FGFR2, GATA3, POR, WNT3, WT1, MKKS, ITGA8, GRIP1, DYNC2LI1, CCDC28B, FRAS1, RSPO2, FREM2

Score below 0.1, mostly text-mined (2):
TBX6, TYRO3

Disease: Atresia of vagina
UMLS: C1321884
